LS1034
Homo sapiens, Harmonizome dataset CCLE Cell Line Gene Expression Profiles

disease: colorectal carcinoma (Cell Line Ontology, CLO_0007396)

Set type: cell line
Association: gene-cell line associations by differential expression of gene across cell lines
Measurement: gene expression by microarray

High expression (403):
NAA30, PRSS36, CPXCR1, GUCY2C, DIO3OS, L3MBTL3, EPS8L3, APOBEC1, NAV2-AS4, PNLIPRP2, IL20RA, LY6G6D, DPEP1, HOXB9, FHIP1B, RAD50, ITFG2, CDH17, GPSM2, ARL5B, USH1C, TRIM15, MYL3, LOC100505782, FPR3,
PPP1R14D, TMSB4Y, ZNF33B, CDX1, KRT38, SPATA8, EFL1, MLLT3, ANO9, PKP2, ITPRID2, TXLNGY, IL33, SLC12A2, CLRN3, STX3, ABCB1, KLK1, CREB3L3, PCDHGA10, SLC39A5, CCDC186, TREML2, PHGR1, ACSL6,
STYXL2, WDR24, HSD17B4, CCL24, HEPH, PLEKHJ1, DUSP18, C1RL-AS1, FUT4, ADIPOR2, GPR35, DIO3, TSEN2, RNF170, IP6K2, PRDX5, RNF43, PMFBP1, MYOM3, WFS1, DEPDC7, DRD2, ENGASE, GUCA2A, PDE2A,
PRDM4, NT5DC4, NAT2, CD46, AIFM3, GPR15LG, CMTR2, THG1L, FABP1, CAB39L, FAM169A, LOC644656, DENND4C, ETFA, MLEC, PCCA, FAT1, ZCCHC14, RORA, DUSP16, HSD3B1, TRAF5, AOAH, KRT74, TH,
PATL1, LPAR5, ZDHHC23, NFE2L3, ANKRD40CL, MOGAT3, PTPRK, COQ7, PHB2, GZMH, USP54, STK38L, TPSG1, MEP1A, HOXB3, CFAP92, KRTAP3-3, TLDC2, LRRC19, PCMTD2, ZFYVE27, BCLAF3, RUBCNL, SLC5A9, PLB1,
MYH7B, CALML4, UTP14A, IFT88, FAHD1, C3orf52, LOC100049716, SNX5, UCA1, HOXB4, CRB2, KLC4, BMP4, CD163L1, SLC6A4, C1orf105, KLK3, SORBS1, TMEM80, MST1R, PREB, SAMD5, MRPS35, TTC39B, HKDC1,
DDX6, PLEKHG6, LMOD3, GATD1, ZNF770, ARHGAP42, SNHG4, POU5F1P3, MISP, G6PC2, LCN12, USP3, SKAP1, KRT20, NDUFA9, MCOLN3, ATP1A1, SLC1A7, C2, NR1I2, ASCL2, LOC388780, UBE2B, CIDEC, CRYBG2,
SLC67A1, C3orf85, MAP2K6, PCBD2, LGALS4, EPB41L2, SCN5A, HOXB6, CLIC5, TAS2R41, KIZ, LARGE2, AKNAD1, FASLG, HCN1, AGPAT2, SLC22A11, PIWIL2, TSPAN8, PEX5, NPNT, DEFA6, ZNF503-AS1, ZNF195, SLC1A5,
APOLD1, PAN3-AS1, PGGHG, TPRN, LRP6, MIR4453HG, IYD, HTATIP2, PRMT3, NKD1, SPATA12, MKKS, SMIM3, TRIM31, GZMB, ROCK2, BBS2, ASPRV1, RDH12, CYP2B6, CDKN1B, MC2R, KHK, GCM1, ETNK1,
DELE1, LOC100129361, LOC100289230, ARHGEF38, REG3A, TMEM62, NOX1, BOD1L2, CFDP1, PHLDA2, LOC100272217, RCCD1, PABPC1L2B, PEPD, GPA33, SLC2A8, HSD11B2, EPHX2, LOC100507424, HOTTIP, CERS6, JARID2-AS1, NECAP1, TANGO6, LRRC66,
NBR2, PDE10A, PTPN3, TJP2, TGM3, BTNL3, ADGRE5, TULP3, CD300LD-AS1, ACVR1B, DNAH3, BORCS5, SLC52A3, SERPINI1, AK1, F2, YARS2, DNAJC15, LOC100652770, CELA3A, HBB, DAO, LCOR, FERMT1, SLC36A1,
CCND2, AMELX, STRAP, BTN1A1, CYB5B, VIL1, LRRC75A, APOA2, TUBAL3, H2AJ, LENG9, CTBP2, RRN3, TMEM185B, HOXB7, MAVS, SPINK1, H19, ATP2C2, PNPLA1, SH3RF2, KDM7A, LOC100505912, C19orf73, CHDH,
LOC100507283, SPIRE2, SH2D3A, LOC284023, AIFM2, CMTM6, MAPKAPK5, LOC100270804, MGAT5, LOC100506860, SHROOM1, NOSTRIN, SLC24A1, TFF2, RAB6A, FGD4, POF1B, CABP1, ZNF263, MAT1A, LY75, TMEM129, KRT36, TMC7, ERP27,
LNX2, INTS14, KRT40, LRRC1, EPHB3, ABLIM2, MYO15B, NEBL, NOP2, SULT2A1, SEC14L5, HOXB-AS3, KIF16B, AK3, C2CD5, SLCO2B1, HCG26, CAPN8, SFTPA2, ZNF621, MSRB1, PAH, TG, ZNF214, TTPA,
FUT3, IBA57, WASHC3, EFCAB12, RAB20, RNF6, GLCE, ZNF518A, DPP3, CGREF1, SMOC2, TMEM117, KLRB1, CDX2, EMG1, CDHR5, ANKS4B, ZNF384, FAR2, OVOL1, B3GNT3, PIK3C2B, NHEJ1, SLC26A3, FAIM2,
BPI, SLC51B, NR1I3, FBXL6, CMAS, VIPR1, EEPD1, IHH, USP6NL, PRR9, LRRC36, SGK2, RNF186, FUT6, STK35, ENTPD5, LINC00526, TM9SF3, MYO1A, TRIB3, PIWIL4, SERPINF2, MYH4, SLC51A, INE1,
PRR15, PEX16, TASP1

Low expression (166):
KLHL22, LOC145694, GET4, ALG6, AFG2A, SPATA45, SGSM2, LOC1720, APPL1, GLO1, SLC25A17, ZNF821, EXOSC9, JADE1, CFAP46, NTNG2, SSBP2, ZNF304, MAP7D1, FLJ35816, FYTTD1, LPCAT1, CCDC127, UROD, CDH12,
ZNF691, SCN3A, TMEM64, SULT1E1, ASAP1, VPS45, LSP1, TMEM237, TBCCD1, PCDHA9, CPLANE1, TSPYL2, NKX2-1-AS1, RIT1, CBX6, FLRT1, GIT2, HACE1, NUCKS1, ZNF876P, ACAP2, RUBCN, KLHL7, NOL9, KIAA0513,
ARFGAP3, TSPAN3, GLTP, CXCL14, BBS12, TMEM205, SRPK2, ZSWIM8, BPGM, ZSWIM7, IFNAR1, SAMTOR, NUDT6, SEC14L2, LOC646762, GRAMD1A, EID2B, CCDC149, SENP7, PIAS3, LMO4, CITED2, MTSS2, LCA5, CCDC106,
LOC100506730, CCNYL1, DNAAF5, MPP4, CEP19, RAB8B, RPA1, C1orf52, KIAA0319, LINC01547, H2AZ2, SH3BGR, EXTL1, MDH1, ZNF701, USP46, TRIM9, SCPEP1, SCAMP1, TPST1, SPAG16, SRGAP2, TRIM23, PHF13, C3orf80,
GNAS, ALKBH5, LY6E, MTMR12, DNAJB4, PRKACB, BNIP3L, ZNF14, ZNF793, TSPAN4, FAM90A1, TRNAU1AP, EDDM3B, LMX1B, PCDHB6, PHF12, CD47, GET1, VMA12, NAP1L2, DNAJC8, ACVR2A, FAM229B, TAC4, BBX,
PRKACA, DAP, PSMD2, LGI3, UAP1, PRND, CHD3, RNF180, SUMO3, ZCWPW2, SNAPC1, VAMP4, LOC100506844, CCDC184, IDS, CAHM, RP1, GNB1, MAP3K3, DRC9, STMN1, HMGN3, NAGK, SLC36A4, ELF2,
CHFR, KLHL5, TP53TG5, C5orf22, AGO1, PGM1, CNP, PIP4K2A, LARP1B, NUCB2, AP2M1, OTULIN, ANKRD50, OBI1, TBC1D10A, SOAT1
